microRNA set: RP11-655H13.2
Species: Homo sapiens
Database: miEAA, NPInter mature

microRNAs (1):
- hsa-miR-106a-3p
